# AC012146.7

Organism: Homo sapiens
Source: miEAA, NPInter mature

microRNAs (8):
hsa-miR-103a-2-5p hsa-miR-142-3p hsa-miR-155-3p hsa-miR-186-3p hsa-miR-29a-5p hsa-miR-29b-2-5p hsa-miR-5590-3p hsa-miR-613
